Organism: Danio rerio
Source: FishEnrichr library GO Biological Process 2018
Set type: genes annotated to a Gene Ontology biological process

Genes (10):
- add1 (adducin 1 (alpha))
- add2 (adducin 2 (beta))
- add3a (adducin 3 (gamma) a)
- add3b (adducin 3 (gamma) b)
- capza1a (capping actin protein of muscle Z-line subunit alpha 1a)
- capza1b (capping actin protein of muscle Z-line subunit alpha 1b)
- capzb (capping actin protein of muscle Z-line subunit beta)
- twf1b (twinfilin actin-binding protein 1b)
- twf2 (twinfilin actin binding protein 2)
- twf2b (twinfilin actin-binding protein 2b)

Gene set: actin filament capping (GO:0051693)
